microRNA set: F2RL2
Species: Homo sapiens
Database: miEAA, miRTarBase mature

microRNAs (62):
hsa-miR-106a-3p, hsa-miR-1273h-5p, hsa-miR-1285-3p, hsa-miR-149-3p, hsa-miR-1827, hsa-miR-1910-3p, hsa-miR-196a-3p, hsa-miR-205-5p, hsa-miR-2116-5p, hsa-miR-22-5p, hsa-miR-2467-3p, hsa-miR-30b-3p, hsa-miR-3187-5p, hsa-miR-3192-5p, hsa-miR-33b-3p, hsa-miR-3612, hsa-miR-3661, hsa-miR-3672, hsa-miR-3689a-3p, hsa-miR-3689b-3p, hsa-miR-3689c, hsa-miR-371a-3p, hsa-miR-371b-3p, hsa-miR-377-5p, hsa-miR-4257,
hsa-miR-4273, hsa-miR-4635, hsa-miR-4662a-3p, hsa-miR-4677-5p, hsa-miR-4684-3p, hsa-miR-4709-5p, hsa-miR-4728-5p, hsa-miR-4781-3p, hsa-miR-515-3p, hsa-miR-5189-5p, hsa-miR-519e-3p, hsa-miR-526b-5p, hsa-miR-561-5p, hsa-miR-570-3p, hsa-miR-6086, hsa-miR-612, hsa-miR-631, hsa-miR-650, hsa-miR-6511a-5p, hsa-miR-661, hsa-miR-6739-3p, hsa-miR-6779-5p, hsa-miR-6780a-5p, hsa-miR-6785-5p, hsa-miR-6799-5p,
hsa-miR-6807-5p, hsa-miR-6830-5p, hsa-miR-6849-3p, hsa-miR-6860, hsa-miR-6864-3p, hsa-miR-6883-5p, hsa-miR-7106-5p, hsa-miR-7156-5p, hsa-miR-7851-3p, hsa-miR-8083, hsa-miR-873-3p, hsa-miR-939-3p
